# heart conduction disease

Organism: Mus musculus
Source: Alliance of Genome Resources disease annotations
Evidence codes: IEA electronic annotation; TAS traceable author statement

A cardiovascular system disease that involves the heart's electrical conduction system.

Associated genes (35):
- Cacna2d3 (calcium channel, voltage-dependent, alpha2/delta subunit 3): implicated via orthology, IEA based on stj (Dme)
- Camk2a (calcium/calmodulin-dependent protein kinase II alpha): implicated via orthology, IEA based on CaMKII (Dme)
- Cacna2d2 (calcium channel, voltage-dependent, alpha 2/delta subunit 2): implicated via orthology, IEA based on stj (Dme)
- Etnk1 (ethanolamine kinase 1): implicated via orthology, IEA based on eas (Dme)
- Kcnk5 (potassium channel, subfamily K, member 5): implicated via orthology, IEA based on Ork1 (Dme)
- Srebf1 (sterol regulatory element binding transcription factor 1): implicated via orthology, IEA based on SREBP (Dme)
- Mmel1 (membrane metalloendopeptidase like 1): implicated via orthology, IEA based on Nep4 (Dme)
- Cacna2d4 (calcium channel, voltage-dependent, alpha 2/delta subunit 4): implicated via orthology, IEA based on stj (Dme)
- Kcnq2 (potassium voltage-gated channel, subfamily Q, member 2): implicated via orthology, IEA based on KCNQ (Dme)
- Kcnq4 (potassium voltage-gated channel, subfamily Q, member 4): implicated via orthology, IEA based on KCNQ (Dme)
- Kcnk10 (potassium channel, subfamily K, member 10): implicated via orthology, IEA based on Ork1 (Dme)
- Pygo2 (pygopus 2): implicated via orthology, IEA based on pygo (Dme)
- Kcnh7 (potassium voltage-gated channel, subfamily H (eag-related), member 7): implicated via orthology, IEA based on sei (Dme)
- Kcnk2 (potassium channel, subfamily K, member 2): implicated via orthology, IEA based on Ork1 (Dme)
- Kcnk18 (potassium channel, subfamily K, member 18): implicated via orthology, IEA based on galene (Dme), sand (Dme)
- Kcnq5 (potassium voltage-gated channel, subfamily Q, member 5): implicated via orthology, IEA based on KCNQ (Dme)
- Kcnh6 (potassium voltage-gated channel, subfamily H (eag-related), member 6): implicated via orthology, IEA based on sei (Dme)
- Kcnu1 (potassium channel, subfamily U, member 1): implicated via orthology, IEA based on slo (Dme)
- Mme (membrane metallo endopeptidase): implicated via orthology, IEA based on Nep4 (Dme)
- Camk2d (calcium/calmodulin-dependent protein kinase II, delta): implicated via orthology, IEA based on CaMKII (Dme)
- Chpt1 (choline phosphotransferase 1): implicated via orthology, IEA based on bbc (Dme)
- Kcnk16 (potassium channel, subfamily K, member 16): implicated via orthology, IEA based on Ork1 (Dme)
- Srebf2 (sterol regulatory element binding factor 2): implicated via orthology, IEA based on SREBP (Dme)
- Pcyt2 (phosphate cytidylyltransferase 2, ethanolamine): implicated via orthology, IEA based on Pect (Dme)
- Kcnh2 (potassium voltage-gated channel, subfamily H (eag-related), member 2): implicated via orthology, IEA based on sei (Dme)
- Kcnma1 (potassium large conductance calcium-activated channel, subfamily M, alpha member 1): implicated via orthology, IEA based on KCNMA1 (Hsa), slo (Dme)
- Camk2g (calcium/calmodulin-dependent protein kinase II gamma): implicated via orthology, IEA based on CaMKII (Dme)
- Pygo1 (pygopus 1): implicated via orthology, IEA based on pygo (Dme)
- Phex (phosphate regulating endopeptidase homolog, X-linked): implicated via orthology, IEA based on Nep4 (Dme)
- Slc6a2 (solute carrier family 6 (neurotransmitter transporter, noradrenalin), member 2): implicated, TAS (Slc6a2<tm1.1Mkh>) PMID:23580201
- Camk2b (calcium/calmodulin-dependent protein kinase II, beta): implicated via orthology, IEA based on CaMKII (Dme)
- Kcnk4 (potassium channel, subfamily K, member 4): implicated via orthology, IEA based on Ork1 (Dme)
- Etnk2 (ethanolamine kinase 2): implicated via orthology, IEA based on eas (Dme)
- Cept1 (choline/ethanolaminephosphotransferase 1): implicated via orthology, IEA based on bbc (Dme)
- Kcnq3 (potassium voltage-gated channel, subfamily Q, member 3): implicated via orthology, IEA based on KCNQ (Dme)

Further genes annotated to more specific terms (98):
- Abcc9 (ATP-binding cassette, sub-family C member 9)
- Ace (angiotensin I converting enzyme)
- Ager (advanced glycosylation end product-specific receptor)
- Agt (angiotensinogen)
- Agtr1a (angiotensin II receptor, type 1a)
- Agtr1b (angiotensin II receptor, type 1b)
- Agxt2 (alanine-glyoxylate aminotransferase 2)
- Alb (albumin)
- Ank2 (ankyrin 2, brain)
- Apln (apelin)
- Bmpr1a (bone morphogenetic protein receptor, type 1A)
- Cacna1c (calcium channel, voltage-dependent, L type, alpha 1C subunit)
- Cacna1d (calcium channel, voltage-dependent, L type, alpha 1D subunit)
- Cacnb2 (calcium channel, voltage-dependent, beta 2 subunit)
- Calm1 (calmodulin 1)
- Calm3 (calmodulin 3)
- Cand2 (cullin associated and neddylation dissociated 2 (putative))
- Casq2 (calsequestrin 2)
- Cd36 (CD36 molecule)
- Cd40 (CD40 antigen)
- Cdkn1a (cyclin dependent kinase inhibitor 1A)
- Crp (C-reactive protein, pentraxin-related)
- Edn1 (endothelin 1)
- Fkbp1b (FK506 binding protein 1b)
- Flt1 (FMS-like tyrosine kinase 1)
- Gata5 (GATA binding protein 5)
- Gja1 (gap junction protein, alpha 1)
- Gja5 (gap junction protein, alpha 5)
- Gnb2 (guanine nucleotide binding protein (G protein), beta 2)
- Gp6 (glycoprotein 6 platelet)
- Gpd1l (glycerol-3-phosphate dehydrogenase 1-like)
- Gpx3 (glutathione peroxidase 3)
- Gsn (gelsolin)
- H19 (H19, imprinted maternally expressed transcript)
- Hcn1 (hyperpolarization activated cyclic nucleotide gated potassium channel 1)
- Hcn4 (hyperpolarization-activated, cyclic nucleotide-gated K+ 4)
- Hgf (hepatocyte growth factor)
- Hif1a (hypoxia inducible factor 1, alpha subunit)
- Il2 (interleukin 2)
- Il6 (interleukin 6)
- Isl1 (ISL1 transcription factor, LIM/homeodomain)
- Itgam (integrin alpha M)
- Kcna5 (potassium voltage-gated channel, shaker-related subfamily, member 5)
- Kcnd3 (potassium voltage-gated channel, Shal-related family, member 3)
- Kcne1 (potassium voltage-gated channel, Isk-related subfamily, member 1)
- Kcne2 (potassium voltage-gated channel, Isk-related subfamily, gene 2)
- Kcne3 (potassium voltage-gated channel, Isk-related subfamily, gene 3)
- Kcnj2 (potassium inwardly-rectifying channel, subfamily J, member 2)
- Kcnj5 (potassium inwardly-rectifying channel, subfamily J, member 5)
- Kcnq1 (potassium voltage-gated channel, subfamily Q, member 1)
- Lmna (lamin A)
- Map3k7 (mitogen-activated protein kinase kinase kinase 7)
- Mir29a (microRNA 29a)
- Mir29b-1 (microRNA 29b-1)
- Mmp1a (matrix metallopeptidase 1a (interstitial collagenase))
- Mmp1b (matrix metallopeptidase 1b (interstitial collagenase))
- Mmp2 (matrix metallopeptidase 2)
- Mmp3 (matrix metallopeptidase 3)
- Mmp9 (matrix metallopeptidase 9)
- Myh6 (myosin, heavy polypeptide 6, cardiac muscle, alpha)
- Myl4 (myosin, light polypeptide 4)
- Nkx2-5 (NK2 homeobox 5)
- Nkx2-6 (NK2 homeobox 6)
- Nppa (natriuretic peptide type A)
- Nup155 (nucleoporin 155)
- Ppbp (pro-platelet basic protein)
- Prkag1 (protein kinase, AMP-activated, gamma 1 non-catalytic subunit)
- Prkag2 (protein kinase, AMP-activated, gamma 2 non-catalytic subunit)
- Prkag3 (protein kinase, AMP-activated, gamma 3 non-catalytic subunit)
- Ptgir (prostaglandin I receptor (IP))
- Pth (parathyroid hormone)
- Rbm20 (RNA binding motif protein 20)
- Ren1 (renin 1 structural)
- Ren2 (renin 2 tandem duplication of Ren1)
- Robo1 (roundabout guidance receptor 1)
- Ryr2 (ryanodine receptor 2, cardiac)
- Scn1b (sodium channel, voltage-gated, type I, beta)
- Scn2b (sodium channel, voltage-gated, type II, beta)
- Scn3b (sodium channel, voltage-gated, type III, beta)
- Scn5a (sodium channel, voltage-gated, type V, alpha)
- Serpine1 (serine (or cysteine) peptidase inhibitor, clade E, member 1)
- Slc4a3 (solute carrier family 4 (anion exchanger), member 3)
- Slc8a1 (solute carrier family 8 (sodium/calcium exchanger), member 1)
- Slit2 (slit guidance ligand 2)
- Sod1 (superoxide dismutase 1, soluble)
- Tcf21 (transcription factor 21)
- Tecrl (trans-2,3-enoyl-CoA reductase-like)
- Tfpi (tissue factor pathway inhibitor)
- Tgfb1 (transforming growth factor, beta 1)
- Tlr2 (toll-like receptor 2)
- Tnf (tumor necrosis factor)
- Trdn (triadin)
- Trpm4 (transient receptor potential cation channel, subfamily M, member 4)
- Trpm7 (transient receptor potential cation channel, subfamily M, member 7)
- Ttn (titin)
- Vegfa (vascular endothelial growth factor A)
- Vwf (Von Willebrand factor)
- Zfhx3 (zinc finger homeobox 3)

Identifier: DOID:10273
Synonyms: conduction system disorder; heart rhythm disease
Parent terms: is a heart disease
Child terms with annotated genes: Brugada syndrome (9); short QT syndrome (5); atrioventricular block (2); sinoatrial node disease (9); atrial fibrillation (71); catecholaminergic polymorphic ventricular tachycardia (7); atrial standstill 1 (1); atrial standstill 2 (1); progressive familial heart block (2); Wolff-Parkinson-White syndrome (6)
